# T-cell adult acute lymphocytic leukemia

Organism: Mus musculus
Source: Alliance of Genome Resources disease annotations
Evidence codes: TAS traceable author statement

An adult acute lymphocytic leukemia occurring in adults and that has material basis in T cells.

Associated genes (2):
- Cntn2 (contactin 2): implicated, TAS (Tg(Lck-Tax)53Hall) PMID:16550188; TAS (Tg(Lck-Tax)53Hall) PMID:25035162
- Zeb2 (zinc finger E-box binding homeobox 2): implicated, TAS (Gt(ROSA)26Sor<tm18(Zeb2)Jhai>) PMID:25565005

Identifier: DOID:5602
Synonyms: acute adult T-cell leukemia-lymphoma; adult precursor T lymphoblastic leukemia
Parent terms: is a T-cell acute lymphoblastic leukemia; is a adult acute lymphocytic leukemia
